Organism: Homo sapiens
Source: Harmonizome
Gene-disease associations curated from genetic association studies

schizophrenia; smoking behavior: CHRNA7
  disease cluster belonging to disease group psych (Genetic Association Database)
heart septal defects, ventricular: TBX5
fetal growth retardation; intrauterine growth retardation; pregnancy complications: CYP1A1, CYP2A6, GSTT1
  disease cluster belonging to disease group unknown (Genetic Association Database)
human papillomavirus infection: HLA-DQB1, HLA-DRB1
  A viral infectious disease that has_material_basis_in human papillomaviruses, which establish productive infections only in the stratified epithelium of the skin or mucous membranes. These viruses cause warts and sometimes tumors. They are transmitted_by sexual contact. (Experimental Factor Ontology, EFO_0001668)
impaired exercise stress response: KCNJ11
  disease cluster belonging to disease group other (Genetic Association Database)
upper aerodigestive tract cancers: CYP1A1, GSTM1, GSTT1
  disease cluster belonging to disease group cancer (Genetic Association Database)
foramen ovale, patent; stroke: NKX2-1
  disease cluster belonging to disease group unknown (Genetic Association Database)
hepatitis b; cirrhosis; liver cancer: GSTM1
  disease cluster belonging to disease group cancer (Genetic Association Database)
alzheimer disease; alzheimer's disease; metabolic diseases: APOE
  disease cluster belonging to disease group neurological (Genetic Association Database)
disease models, animal; neoplasms, germ cell and embryonal; testicular neoplasms: INHA, INHBA, INHBB, INHBC, INHBE, SMAD4
  disease cluster belonging to disease group cancer (Genetic Association Database)
leukemia; colorectal cancer: HLA-B, HLA-C
  disease cluster belonging to disease group cancer (Genetic Association Database)
adenomatous polyposis coli; colorectal neoplasms: APC, GSTM1, GSTT1, MUTYH, NAT2
  disease cluster belonging to disease group cancer (Genetic Association Database)
autoimmune diseases; chagas disease; communicable diseases; dengue; leishmaniasis, cutaneous; myasthenia gravis; pemphigus; psoriasis: CTLA4
  disease cluster belonging to disease group immune (Genetic Association Database)
traumatic brain injury.: APOE
  disease cluster belonging to disease group other (Genetic Association Database)
subclinical atherosclerosis traits (other): ABI2, DNAH5, LRRC18
  disease cluster belonging to disease group cardiovascular (Genetic Association Database)
anovulation; infertility, female; polycystic ovary syndrome: BMP15
  disease cluster belonging to disease group reproduction (Genetic Association Database)
peritoneal neoplasms: NQO1
drug-induced liver injury; liver failure, acute: KRT18, KRT8
  disease cluster belonging to disease group unknown (Genetic Association Database)
folic acid deficiency; pregnancy complications; prenatal exposure delayed effects; psychomotor disorders; vitamin b 12 deficiency: MTHFR
  disease cluster belonging to disease group unknown (Genetic Association Database)
pancreatitis, autoimmune; pancreatitis, chronic calcifying: HLA-A, HLA-B, HLA-C, HLA-DPB1, HLA-DQB1, HLA-DRB1
  disease cluster belonging to disease group immune (Genetic Association Database)
heart septal defects, ventricular; ventricular septal defects: NKX2-5, VEGFA
  disease cluster belonging to disease group cardiovascular (Genetic Association Database)
post-traumatic stress disorder: GABRB3, SLC6A3, SLC6A4
  An anxiety disorder which results from a traumatic experience that results in psychological trauma. (Human Disease Ontology, DOID_2055)
eclampsia; factor v deficiency; pre-eclampsia: F5
  disease cluster belonging to disease group reproduction (Genetic Association Database)
hyperlipidemia, familial combined: APOB, LDLR, OSBPL10, OSBPL2, OSBPL9
intracranial thrombosis; thrombophilia: F2, F5
  disease cluster belonging to disease group cardiovascular (Genetic Association Database)
methamphetamine induced psychosis: AKT1, ESR1, HTR1A
  abnormal mental state resulting from an abuse of methamphetamine (Experimental Factor Ontology, EFO_0005242)
pulmonary hypertension; thrombosis, deep vein; pulmonary thromboembolism: HLA-A, HLA-B, HLA-DPB1, HLA-DRB1
  disease cluster belonging to disease group cardiovascular (Genetic Association Database)
epstein-barr virus infections; infectious mononucleosis: HLA-A, HLA-B, HLA-C
  disease cluster belonging to disease group infection (Genetic Association Database)
polycythemia vera; thrombocythemia, essential; thrombosis: JAK2
  disease cluster belonging to disease group hematological (Genetic Association Database)
warfarin therapy, response to: CYP2C9, GGCX, VKORC1
  disease cluster belonging to disease group metabolic (Genetic Association Database)

Collection: GAD Gene-Disease Associations
